Disease: mitochondrial complex V (ATP synthase) deficiency nuclear type 1
Species: Homo sapiens
Database: Alliance of Genome Resources disease annotations
Description: A mitochondrial complex V (ATP synthase) deficiency that has material basis in mutation in the ATPAF2 gene on chromosome 17p11.
Identifier: DOID:0050768
Synonyms: ATPAF2-related condition; MC5DN1; mitochondrial complex V (ATP synthase) deficiency, ATPAF2 type
Parent terms: is a mitochondrial complex V (ATP synthase) deficiency
Evidence codes: IAGP association of genotype and phenotype; IEA electronic annotation

Associated genes (1):
- ATPAF2 (ATP synthase mitochondrial F1 complex assembly factor 2): implicated via orthology, IEA based on ATP12 (Sce) | implicated, IAGP
